GO term: calcitonin receptor binding
Species: Bos taurus
Database: Gene Ontology annotations
Description: Binding to a calcitonin receptor.
Identifier: GO:0031716
Parent terms: is a G protein-coupled receptor binding
Aspect: molecular function
Evidence codes: IBA biological aspect of ancestor

Genes annotated directly (1):
- LOC407218 (calcitonin-related polypeptide beta): enables, IBA
